Organism: Homo sapiens
Source: Rat Genome Database disease ontology annotations
Evidence codes: EXP inferred from experiment; IAGP association of genotype and phenotype; IDA direct assay; IEP expression pattern; IMP mutant phenotype; ISO sequence orthology

Genes annotated directly (70):
- ABCC6 (ATP binding cassette subfamily C member 6): IAGP from ClinVar PMID:10811882
- ACE (angiotensin I converting enzyme): EXP from CTD PMID:30097691
- AIRE (autoimmune regulator): IAGP from ClinVar PMID:25741868
- APOB (apolipoprotein B): EXP from CTD PMID:30097691
- APOC3 (apolipoprotein C3): EXP from CTD PMID:30097691
- ASAH2 (N-acylsphingosine amidohydrolase 2): EXP from CTD PMID:30097691
- ASXL3 (ASXL transcriptional regulator 3): IAGP from ClinVar
- BACH2 (BACH transcriptional regulator 2): EXP from CTD PMID:20190752
- CAPN8 (calpain 8): EXP from CTD PMID:30097691
- CCR4 (C-C motif chemokine receptor 4): EXP from CTD PMID:20190752
- CD14 (CD14 molecule): IAGP PMID:18728522
- CD36 (CD36 molecule (CD36 blood group)): EXP from CTD PMID:30097691
- CD80 (CD80 molecule): EXP from CTD PMID:20190752
- CSNK2B (casein kinase 2 beta): IAGP from ClinVar PMID:25741868
- CTLA4 (cytotoxic T-lymphocyte associated protein 4): IAGP PMID:10189842; IAGP from ClinVar PMID:25741868 | susceptibility, IAGP PMID:19020530
- CXCL10 (C-X-C motif chemokine ligand 10): EXP from CTD PMID:30097691
- CXCL11 (C-X-C motif chemokine ligand 11): EXP from CTD PMID:30097691
- CXCL9 (C-X-C motif chemokine ligand 9): EXP from CTD PMID:30097691
- DEAF1 (DEAF1 transcription factor): IAGP from ClinVar PMID:25741868
- EDNRB (endothelin receptor type B): IAGP from ClinVar PMID:25741868
- ETS1 (ETS proto-oncogene 1, transcription factor): EXP from CTD PMID:20190752
- F2 (coagulation factor II, thrombin): IDA PMID:23556408
- FCGR3A (Fc gamma receptor IIIa): EXP from CTD PMID:30097691
- GBP5 (guanylate binding protein 5): EXP from CTD PMID:30097691
- HLA-DPB1 (major histocompatibility complex, class II, DP beta 1): EXP from CTD PMID:17956852
- HLA-DQA1 (major histocompatibility complex, class II, DQ alpha 1): EXP from CTD; IAGP PMID:11426458; IAGP PMID:11713456; 2 more | susceptibility, IAGP from OMIM; IAGP PMID:16567828; IAGP PMID:17919990
- HLA-DQB1 (major histocompatibility complex, class II, DQ beta 1): EXP from CTD; IAGP PMID:11426458; IAGP PMID:11713456; 5 more | susceptibility, IAGP from OMIM; IAGP PMID:17919990
- HLA-DRB1 (major histocompatibility complex, class II, DR beta 1): IAGP PMID:12404952
- ICOS (inducible T cell costimulator): IAGP from ClinVar PMID:11343122; IAGP from ClinVar PMID:11956294 | susceptibility, IAGP PMID:19020530
- ICOSLG (inducible T cell costimulator ligand): EXP from CTD PMID:20190752
- IFI27 (interferon alpha inducible protein 27): EXP from CTD PMID:30097691
- IFNG (interferon gamma): EXP from CTD PMID:30097691; IEP PMID:26440733
- IL10 (interleukin 10): IEP PMID:27545437
- IL15 (interleukin 15): EXP from CTD PMID:23269601
- IL21 (interleukin 21): EXP from CTD PMID:17558408 | susceptibility, IEP PMID:22077623
- IL23R (interleukin 23 receptor): IAGP PMID:19175939 | susceptibility, IAGP PMID:18368064
- IL6 (interleukin 6): IAGP PMID:18692934
- LCN2 (lipocalin 2): EXP from CTD PMID:30097691
- LPL (lipoprotein lipase): EXP from CTD PMID:30097691
- LRAT (lecithin retinol acyltransferase): EXP from CTD PMID:30097691
- LRBA (LPS responsive beige-like anchor protein): IAGP from ClinVar PMID:22608502
- MBD5 (methyl-CpG binding domain protein 5): IAGP from ClinVar PMID:25741868
- MMP12 (matrix metallopeptidase 12): EXP from CTD PMID:30097691
- MMP3 (matrix metallopeptidase 3): EXP from CTD PMID:30097691
- MT-TK (mitochondrially encoded tRNA lysine): IAGP from ClinVar PMID:12784281
- MYO9B (myosin IXB): IAGP from ClinVar; IAGP from ClinVar PMID:25741868
- NAA10 (N-alpha-acetyltransferase 10, NatA catalytic subunit): IAGP from ClinVar PMID:25099252
- PCK1 (phosphoenolpyruvate carboxykinase 1): EXP from CTD PMID:30097691
- PIWIL2 (piwi like RNA-mediated gene silencing 2): EXP from CTD PMID:30097691
- PON1 (paraoxonase 1): IEP PMID:17664137
- PON3 (paraoxonase 3): IEP PMID:17664137
- PTEN (phosphatase and tensin homolog): IAGP from ClinVar PMID:11886535
- PYCR1 (pyrroline-5-carboxylate reductase 1): IAGP from ClinVar PMID:19576563
- RAC1 (Rac family small GTPase 1): IAGP from ClinVar PMID:25741868
- RUNX3 (RUNX family transcription factor 3): EXP from CTD PMID:20190752
- S100A9 (S100 calcium binding protein A9): EXP from CTD PMID:30097691
- SLC2A10 (solute carrier family 2 member 10): IAGP from ClinVar PMID:17935213
- SLC6A14 (solute carrier family 6 member 14): EXP from CTD PMID:30097691
- SOAT2 (sterol O-acyltransferase 2): EXP from CTD PMID:30097691
- TFF1 (trefoil factor 1): EXP from CTD PMID:30097691
- TFRC (transferrin receptor): ISO PMID:15054143
- TGM2 (transglutaminase 2): EXP from CTD PMID:17190764
- THEMIS (thymocyte selection associated): EXP from CTD PMID:20190752
- TNFRSF14 (TNF receptor superfamily member 14): EXP from CTD PMID:20190752
- TNFRSF9 (TNF receptor superfamily member 9): EXP from CTD PMID:30097691
- UBD (ubiquitin like modifier D): EXP from CTD PMID:30097691
- UGT1A4 (UDP glucuronosyltransferase family 1 member A4): EXP from CTD PMID:30097691
- UPB1 (beta-ureidopropionase 1): EXP from CTD PMID:30097691
- VNN1 (vanin 1): EXP from CTD PMID:30097691
- ZMIZ1 (zinc finger MIZ-type containing 1): EXP from CTD PMID:20190752

Disease: celiac disease
An autoimmune disease of gastrointestinal tract that is caused by a reaction located in small intestine to gliadin, a prolamin (gluten protein) found in wheat, and similar proteins found in the crops of the tribe Triticeae. The disease is associated with HLA-DQ gene. It has symptom abdominal pain, has symptom constipation, has symptom diarrhea, has symptom nausea and vomiting, and has symptom loss of appetite.
Identifier: DOID:10608
Synonyms: celiac sprue; coeliac disease; Gluten Enteropathies; Gluten Enteropathy; Gluten-Sensitive Enteropathies; gluten-sensitive enteropathy
Parent terms: is a autoimmune disease of gastrointestinal tract; is a Malabsorption Syndromes
